Organism: Homo sapiens
Source: Enrichr library PFOCR Pathways 2023
Set type: genes read from a pathway figure of a published paper
Resource: https://pfocr.wikipathways.org/

Genes (18):
- ATP6V1A (ATPase H+ transporting V1 subunit A)
- ATP6V1C1 (ATPase H+ transporting V1 subunit C1)
- BAX (BCL2 associated X, apoptosis regulator)
- COX6B1 (cytochrome c oxidase subunit 6B1)
- COX6C (cytochrome c oxidase subunit 6C)
- COX6C2
- COX7A2 (cytochrome c oxidase subunit 7A2)
- NDUFA7 (NADH:ubiquinone oxidoreductase subunit A7)
- NDUFB3 (NADH:ubiquinone oxidoreductase subunit B3)
- NDUFS5 (NADH:ubiquinone oxidoreductase subunit S5)
- PSMA6 (proteasome 20S subunit alpha 6)
- PSMB4 (proteasome 20S subunit beta 4)
- PSMC1 (proteasome 26S subunit, ATPase 1)
- RICTOR (RPTOR independent companion of MTOR complex 2)
- SDHA (succinate dehydrogenase complex flavoprotein subunit A)
- TCIRG1 (T cell immune regulator 1, ATPase H+ transporting V0 subunit a3)
- UQCRC1 (ubiquinol-cytochrome c reductase core protein 1)
- UQCRC2 (ubiquinol-cytochrome c reductase core protein 2)

Set: PMC5415769 F3
Study: PMC5415769
